Organism: Homo sapiens
Source: Harmonizome dataset GO Biological Process Annotations 2015
Set type: biological process

Genes (889):
GSTO1, ERO1A, GAMT, MCAT, BPGM, NDST1, AGXT, PGD, EGFLAM, BAAT, QKI, PRKAG1, SLC27A4, PSAT1, VARS2, GNE, TPI1, MPC1, HPDL, PHGDH, GPC1, ALDOC, TARS2, FADS6, LRAT,
SLCO1B3, GFPT2, ENO2, DNMT3A, PRKAG3, HACD3, CHST13, LUM, NDST2, GGT7, PGK1, ABCD3, PFKP, ACSL1, GGT6, DDC, DHFR, HS3ST5, YARS2, PLOD1, HSD17B10, ACSM3, DALRD3, OAT, UGDH,
PTGES, CRTAP, GLUL, RNPEP, PFKL, ABHD5, HPGD, PLA2G4F, PLA2G3, PDHX, PDPN, FARSB, FH, SLC22A4, MIF, BPNT1, SGPL1, UGT1A8, FAXDC2, THNSL1, MTHFD2, UPB1, PFKFB3, CTH, SUOX,
CHST3, GSTO2, ETFDH, HAL, SDS, LIPF, ALDH8A1, TNFRSF1A, CHSY1, SULT1B1, OGN, PDHA2, PTGR2, CYP11A1, SLC35B3, XYLT2, DECR1, CSGALNACT1, UGT1A10, CSAD, B3GNT7, EXTL1, ACSF3, MCEE, AARS2,
ALDOB, UGP2, MGLL, NARS2, SUCLA2, PTGES3, FPGS, SLC19A1, KERA, RARS1, AHCY, PLA2G5, ALDH18A1, GLUD1, PXYLP1, NFS1, LGSN, ACADS, HIBADH, ACAA2, IDNK, CHPF, FADS3, SCLY, CYP2J2,
SLC34A1, SDC4, CYTL1, ALOX15, FA2H, CKM, FAAH, IDH1, ELOVL4, AKR1C4, PKLR, ACO1, EHHADH, PFKFB2, NAGK, HKDC1, HADHA, ALDH1L2, SCP2, UGT8, SLC25A17, ARG2, PRKAB1, ELOVL7, FAH,
HPSE, ST3GAL1, DTD1, PCCA, SUCLG2, HS3ST3B1, CYP2A7, MMAA, BBOX1, GPC6, FABP3, GPX1, ACACA, B3GAT1, LPIN2, CMAS, MSMO1, AKR1A1, ACOT2, PRKAA2, PLA2G4C, PFAS, HIBCH, TARS3, ACSM5,
ST3GAL2, AUH, ALDH1A2, ALDOA, GARS1, IDH2, UGT2B11, MECP2, MDH1, CBR4, GHR, DPYS, PAH, PLA2G4A, NOXRED1, XYLT1, PRELP, UROS, AACS, SLCO1B1, ABCB11, PEX7, PFKFB4, NDST4, ATG7,
SLC2A1, CARS1, ART4, SCD, B4GALT5, HSD17B4, SPOCK3, DHFR2, DAGLB, MTRR, BCAT2, TECR, PTGS1, ACSM6, CHST9, GALNS, ALB, TDO2, GXYLT1, PEX2, DMGDH, OGDHL, SHMT1, FARS2, GLYAT,
AGRN, B3GNT3, VCAN, HADHB, HEXA, DDO, HK1, GAD1, DSE, ACSS2, TYMS, ADPGK, ARG1, PADI3, PPARA, SRR, SLC27A5, APIP, ME2, GATB, MRI1, SULT1E1, DDAH2, MAMDC2, ST3GAL4,
CKMT2, CHST2, MAT1A, FDXACB1, TARS1, GCAT, VARS1, FADS2, BCO2, CYP26B1, ACSM2B, GSTZ1, HARS2, STAT5A, PRDX4, ADSS1, POR, PCCB, ACY1, PON3, ENOSF1, PYCR1, AASS, GNS, PPAT,
ACSL6, HAO2, OXSM, ALOX5AP, CHST15, CYP4F8, UGT3A2, PEX13, ALOXE3, PEPD, EPRS1, ACAD11, ASS1, CYP2C8, GCK, EGLN2, CYP2A6, AADAT, DECR2, HAAO, GPC5, GLS, CHST6, CYP2C19, CHST5,
SLC16A1, ENO3, EXTL2, UGT1A4, SLC2A3, KARS1, ABCC3, LDHB, TH, CYP17A1, GATC, PLA2G1B, BGN, UGT2B15, AMDHD2, PPA2, IARS1, CS, UGT1A9, HSD17B8, FADS1, GOT2, AGMAT, RNPEPL1, CYP2A13,
NPC1, ASPA, PLA2G10, CYP4F12, MPC2, MSRA, BHMT, GCLC, EPHX2, MARS1, SLC35D1, SLC10A2, DEGS1, BCKDK, SSTR4, DDAH1, THEM5, LPIN3, CYP26A1, MINPP1, AMDHD1, ETHE1, ACSS1, DARS1, ALKBH7,
OLAH, PLPBP, SLC6A8, SLC6A14, SULT1A2, HS6ST1, IDO2, HSD3B7, PRG3, CSPG5, CPS1, NANP, IDH3A, ENPP1, PRKAG2, ECHDC2, SIRT4, SLC16A8, EIF2B2, ADIPOR2, ACSF2, ACADL, MCCC1, AGXT2, SULT1A1,
BDH2, CYP46A1, PPP2R5D, DLST, GGTLC2, B4GALT6, GPAT4, HYAL1, ACOT7, AZIN2, ABAT, QARS, SLC7A4, ACSL4, GLS2, RGN, IGF1, UGT1A7, AKR1C1, ALDH5A1, ALDH4A1, MDH1B, KYNU, HSPG2, GPT,
SUCLG1, CYP2S1, HIF1A, DHRS9, ST6GAL1, NR5A2, SLC46A1, PYCR3, GLCE, GCH1, TPH1, LTA4H, CDO1, LYPLA2, HADH, NOS3, PAPSS2, SLC7A5, HARS1, MGST2, UGT2B7, QDPR, CYP27A1, ACOX1, CHST1,
ACSL5, GATM, PRXL2B, B4GALT3, LPIN1, SLC23A1, SULT2A1, PDK2, PADI2, SDHA, LARS2, GOT1L1, SULF2, C3, EXT1, NCF1, NDNF, BTD, P4HB, MCCC2, DLAT, B4GALT1, IARS2, SLC25A32, DCN,
CHST14, HGD, ALDH1A3, PCYOX1L, MTHFR, CYP8B1, ACADM, SQOR, KYAT1, RARS2, P4HA1, CHST12, IDS, PRKAB2, PIPOX, PRKAR2B, EXT2, PADI4, UGT1A1, AARS1, ALOX12B, TLR2, ACSM1, OGDH, QRSL1,
ARSB, CYP4F22, ENOPH1, CYP39A1, PLA2G15, LDHC, CSGALNACT2, ENO1, B3GNT4, ASL, TAT, PPARGC1A, ANGPT1, PDP1, CH25H, PRODH, LARS1, SLC7A7, LIAS, CTPS2, SPOCK2, ELOVL6, SDHD, ST3GAL3, GLUD2,
ASRGL1, CPT1B, CYB5A, UGT1A3, HS6ST2, GCSH, WARS1, XBP1, CYP4F3, LTC4S, AS3MT, LDHA, EDN1, ASNSD1, CYB5R3, ACOD1, CYP4F2, ADIPOQ, HPD, B4GALT2, PON1, AKR1D1, SDHC, B3GAT2, UROC1,
CYP2C18, ACOT1, ACAT1, CKB, IDUA, ACAD8, ACAA1, KMO, UGT2B4, BPHL, MTR, CHST11, SLC25A15, ALOX12, SCPEP1, UCP3, GPT2, FOLH1, EGLN1, CD74, PRKAA1, PFKM, GNMT, AKR1C2, DNMT3B,
ABCC1, AKR1C3, PADI6, AGMO, CYP1A1, PADI1, L2HGDH, GGH, QPRT, PPA1, PGAM4, CHSY3, OCLN, LIPT2, HAO1, PTGES2, GGT5, HLCS, ACACB, GAD2, TBXAS1, CYP2F1, SLC35D2, MLYCD, BRCA1,
ELOVL2, DAO, SHMT2, UGT2A3, FARSA, CRYL1, B4GALT4, ABHD10, GPC2, IL1RN, ALDH6A1, OMD, GLDC, ACOX3, HEXB, SLC26A1, P4HA2, DAGLA, PPARD, ALDH9A1, GRHPR, HS3ST4, CYP4A11, ME1, CYP7B1,
CYP2U1, NOS2, EGLN3, LIPE, HS6ST3, NAGS, AOPEP, GPC3, ACMSD, SLC27A2, ACSM4, CHPF2, ELOVL5, SMS, GCLM, THNSL2, PGK2, YARS1, FCER1A, SLC3A1, PPARG, SULT1C4, PDZD11, PTS, GGTLC1,
CLN3, UGT2B10, SPHK1, PGAM2, CHST7, SLC26A2, SRD5A2, GPI, ANGPTL3, CNDP2, SEPHS2, SESN2, DTD2, GART, CACNA1A, ADIPOR1, ACSBG2, ALOX5, CTPS1, DPYD, SLC5A6, CBR1, LYPLA1, HNF4A, CPT2,
FN3K, TYRP1, SDC1, NNT, TPH2, LEP, MTARC1, SDC3, PDHB, ACO2, BSG, PDHA1, CYP26C1, DHTKD1, UST, ELOVL3, DBT, SYK, PER2, MTHFD2L, PTGDS, BCAN, MORC2, NDST3, UGT2B17,
PGAM1, PLP1, CYP1B1, THEM4, BCKDHB, B3GNT1, GPAM, SLC35B2, TMLHE, SDC2, UGT3A1, SLC27A6, GPX4, ACLY, ECI1, PTGIS, CYP1A2, SLC7A6, HACD2, CYP2B6, EDN2, ADHFE1, GSS, PCYOX1, AASDH,
ME3, PCK2, PDK1, EIF2B4, ACSBG1, HACD4, NPL, ACOT4, NARS1, B4GALT7, HPGDS, SULT2B1, BHMT2, CYP2D6, DCT, ATF4, FTCD, HYAL4, HK2, PTGR1, FOLR1, D2HGDH, CYP2C9, SLC25A10, ACOXL,
PKM, SLC7A8, ABCD2, ACSL3, ABCD1, FMOD, DARS2, CYP4V2, NDUFAB1, IDO1, SARS1, NIT2, TYR, ACOT8, DPEP1, PGM1, PDK4, CAD, PCBD1, SULT1C2, HACD1, CROT, B3GNT2, SNCA, MTARC2,
ATP7A, SLC10A1, CARNS1, MTAP, PTGS2, EEF1E1, AFMID, CSPG4, SARS2, RDH10, STAR, BPNT2, NCAN, ACOX2, CRABP2, ALDH7A1, ATIC, SLC1A3, ECH1, AMT, ST3GAL6, ASPG, STAT5B, NDUFS6, CPT1A,
ODC1, OTC, MAPKAPK2, AIMP1, FABP6, PSPH, IDH3B, CYP7A1, KYAT3, MTHFD1, GMPS, MMUT, NR1H4, RENBP, ACSM2A, SLC7A2, LPL, TST, GLB1, SULF1, CMPK1, ACADSB, SCD5, NOX4, ADI1,
SLC6A6, PECR, HACL1, IDH3G, WARS2, PC, B3GAT3, HTT, SLC25A21, ADSS2, SLC16A3, ATP8B1, ECHS1, HK3, CRAT, SULT4A1, HSD17B12, ERO1B, PHYH, STRA6, EXTL3, PAPSS1, NOS1, B3GALT6, ALOX15B,
EIF2B1, TNXB, ARV1, PDPR, CARS2, SC5D, GAPDH, GFPT1, PARS2, GAPDHS, UGT2B28, MDH2, PDK3, SLC27A3, HDC, ELOVL1, ACADVL, SDHB, SDSL, ADH7, GCDH, AMACR, MAPK14, DSEL, SLCO1A2,
ALDH1L1, DLD, HOGA1, PRODH2, PFKFB1, PARK7, PCK1, GPC4, PDP2, PYCR2, CTNS, GBA2, CPT1C, MARS2, AIMP2, GGT1, MECR, PNPLA8, GOT1, BCAT1, UGT1A5, BCKDHA, ACOT11, MPO, LIPC,
MYO5A, FASN, HMGCL, MTHFD1L, ASNS, GADL1, ACOT12, SLC27A1, IVD, UGT1A6, EARS2, CYP2E1, SLC23A2, SPR

Gene set: oxoacid metabolic process
The chemical reactions and pathways involving any oxoacid; an oxoacid is a compound which contains oxygen, at least one other element, and at least one hydrogen bound to oxygen, and which produces a conjugate base by loss of positive hydrogen ion(s) (hydrons). (Gene Ontology, GO_0043436)
Link: http://amigo.geneontology.org/amigo/term/GO:0043436
